posttranslational protein targeting to endoplasmic reticulum membrane (GO:0006620)
Caenorhabditis elegans, WormEnrichr library Coexpression Predicted GO Biological Process 2018

Set type: genes predicted for the term from their co-expression with genes already linked to it

Genes (200):
ain-1, apb-1, apg-1, aps-2, arf-1, arl-8, arx-3, arx-6, arx-7, atg-18, atg-5, atp-3, C18A3.3, C34C12.8, C43E11.9, C56E6.2, cap-1, casc-3, ccz-1, cdc-14, cdt-1, cebp-2, ceh-13, ceh-16, ceh-20,
ceh-27, ceh-38, cfim-1, chaf-1, cki-1, cks-1, cni-1, copz-1, cox-4, cox-5A, cox-7C, cpsf-4, cst-1, cwn-2, cyd-1, cyn-5, dao-5, dgn-1, dhhc-1, dpff-1, dpy-11, dpy-27, dpy-30, elof-1, emc-6,
ergi-1, ergi-3, exc-4, F22B5.10, F25G6.8, F49C12.11, F53E10.6, F54E7.9, fkb-1, fkb-2, flh-2, flwr-1, fox-1, garr-1, gna-1, goa-1, gsp-1, H06I04.3, hadb-1, ham-2, hel-1, his-72, hlh-14, hmg-1.1, hmg-1.2,
hpl-1, hrpa-1, hrpa-2, hsb-1, hsp-3, ife-2, ina-1, ins-2, kal-1, kin-10, let-19, let-418, let-60, let-607, lig-4, lin-26, lin-40, lin-66, lnp-1, lpd-2, lsm-1, lsm-3, lsy-2, madf-2, mag-1,
mbk-2, mdt-10, mdt-18, mdt-19, memb-1, mif-3, mig-2, mlc-5, mog-3, mrg-1, mrps-16, nfyb-1, ntl-2.1, ostd-1, pbrm-1, pdi-2, pdi-3, pfd-1, pha-4, pix-1, plpp-1.3, plr-1, pph-4.1, pph-6, pptr-1,
pro-1, prp-40, prx-14, R03E9.2, rab-6.2, rer-1, rho-1, rnf-121, rnp-2, rnp-3, rnp-4, rnp-7, rnst-2, rpb-7, rsp-2, rsp-3, rsp-4, rsp-6, rsp-8, sam-4, sao-1, saps-1, sdn-1, sec-12, sec-61.G,
sek-3, sel-12, sex-1, sft-4, sftb-6, smu-2, snr-1, snr-3, snr-4, snr-5, snr-6, snrp-3, snu-13, sorf-1, sox-2, spcs-1, spcs-2, sucl-1, syx-3, T23G11.7, tiar-1, tmed-4, top-1, tram-1, trpp-1,
tsp-21, ubc-13, ubc-16, ubc-18, ubc-3, unc-130, unc-50, unc-61, unc-62, unc-84, unc-97, vab-23, vhl-1, W09G3.8, wdr-46, wrm-1, xnp-1, Y22D7AL.10, Y41E3.8, Y48A6B.3, Y54E10A.10, Y54G11A.9, Y57G11C.33, Y82E9BR.3, zipt-7.2
